ADCYAP1 (Homo sapiens): relations recorded in MSigDB transcription factor motif sets

ADCYAP1 has its expression controlled by AR; CDX2; EBF2; ESR1; FOXF2; GATA1; GATA6; HOXA4; LEF1; MEF2A; NF1; NFE2L2; NKX2-1; PAX4; PBX1; POU1F1; POU3F1; POU3F2; POU6F1; RORA; STAT6; TCF3; XBP1; ZHX2.